Gene list: intermediate stratum of r5BI
Species: Mus musculus
Database: Enrichr library Allen Brain Atlas
Set type: genes expressed above or below the brain average in a brain structure
Resource: http://www.brain-map.org/

Up-regulated or higher (301):
Tyw3, Styxl2, Ceacam20, Crbn, Csgalnact2, Oasl2, Tll1, Bend3, Dcp1b, Gkap1, Elf4, Casp8ap2, Pycr2, Nbeal2, Slc16a12, Slc38a4, Capza3, Agtr2, Gpha2, Mindy1, Pgghg, C16ORF86, Nmral1, Zswim7, Il4,
Dock5, Phospho2, Myo3b, Calhm4, Barx2, Trim36, St8sia4, Hpf1, Nmrk1, Rfxank, Stk3, Cyp7a1, Bcl10, Tc2n, Ptprt, Galc, Tmprss11a, Tbc1d2b, Samd11, Mrpl35, SIGLEC8, Abhd10, Eri1, Apob, Prodh2,
Cyp2s1, Napsa, Tbxas1, Cytl1, Ggct, Psapl1, Ermp1, Aspg, Smc6, Blmh, Tmprss12, Tmem207, Rab30, Tnfrsf14, Kat5, Agr2, Mrpl22, Ifnk, Zkscan6, Ptk6, Plxna3, Ppip5k2, Rtn4ip1, Chm, Chrna1,
Chaf1b, Nus1, Apcs, Gtf2e1, Tm7sf2, Insl5, Rhoj, ZNF275, Lrrc8c, ERVFRD-1, Slc16a9, Ramac, Hmx1, C2ORF72, Micall2, Ppl, Ppy, Yars1, Steap4, Catsper2, Apobr, Ttbk1, C12ORF65, Lrrc69, Plac8l1,
Rp1, Tarm1, Coq7, Rhag, Sord, Bbs5, Dennd2c, Zfx, Pilrb1, Glb1, Pcdhac1, Grhpr, Tfpi, Gbp2, Mospd3, Olig3, Fbxo17, Chek1, Spryd4, Nsun4, Crygs, Zbtb41, Nodal, Mrgprf, Usp39,
Impg1, Hrh1, Scn7a, Chaf1a, Gstm1, Ucp3, Adamtsl4, C1ORF158, A1bg, Ccdc125, Mb, Sv2c, Fndc8, Agr3, Tjp3, Btd, Ly6g6d, Aicda, Taok2, Incenp, Atp8b1, Alx1, Pabir2, Cd83, Prdm5,
Lrrc46, Zfp3, Tmem192, Plac8, Chd1l, Aldh1a3, Zcwpw1, Cpxm1, Pdzd7, Nphs1, Angpt4, Armcx5, Krt16, Acadm, Lin9, Gem, Insl6, Cpap, Usp50, Zscan29, Zfp423, Stat1, Bcar1, Ghrh, Cd180,
Fam170b, Kcna3, Xpc, Shcbp1, Tgm5, Actr5, Fggy, Isca2, Brca2, Grk4, Ankrd28, Cldn12, Gjb3, Wnt4, Dck, Derl3, Acbd3, Slc7a13, Pkd2l1, Thrsp, Lcn9, Trim8, Rida, Crebzf, KIAA1324L,
Gsx2, Pgm3, Skp2, Lcorl, Adamtsl2, Ptcd2, Pkmyt1, Syce2, Snrpd3, Galntl5, Tube1, Sox13, Ints4, Gpr37, Ccdc8, Ttf2, Tmtc3, Traf3, Dip2c, Ndufaf2, Bmp8a, Mbnl1, Spn, Ifng, Fbxl7,
Zfp112, ZNF665, Cftr, Il22ra1, Crybg2, Xrra1, Dsc2, Or10v1, Pcdha2, Ctrc, Usp42, Upf2, Csta1, Tbx21, Pdcd2, Nudt21, Zfp503, Tonsl, Cda, Prss42, Clrn3, Prss22, UTP14C, Rabep2, Rpp40,
Clec4d, Neurod4, Bcl2, Traf7, Pcdhb1, Ttc9c, Ocm, Hspg2, Tgfb1i1, Scaper, Klf1, Pycr3, Msgn1, Adamdec1, Tbx15, Slc1a7, Tmed1, Cxcl5, C1ORF68, Nhlh1, Atpsckmt, Lrrc27, Hmox1, Tbata, Akap7,
Rnf222, Mdh1b, Bpifb1, Tsku, Kdm5d, Nhlrc1, Rbbp5, Spsb2, Rnf128, Rel, H1f2, Ccdc89, Yes1, Fan1, Kif12, Zcchc17, Sap30l, Phox2a, C4ORF19, Dmbt1, Fshb, Gcsh, Qprt, Pld1, Ccdc18,
Dis3l

Down-regulated or lower (300):
PCDHGB3 Foxg1 Stxbp2 Agbl5 Frmd6 Map3k15 Ccr10 Il23a Itm2c Unc5d Tmem196 Gkn2 Zfp287 Bicdl2 Areg Ptprz1 Jund Lman1 Foxs1 FUT10 Gal3st2 Scn3a Cpne2 Cyp20a1 Saxo6
Sec61a1 Cspg4 Icos H2az2 Plagl1 Ano1 Ttyh1 Noc4l Egfr Zfp57 Egfl7 Rnf5 C1ORF112 Astn1 Rsph4a Kcnk18 Arhgap45 Spic Slc46a3 Or14j1 Phka1 Zic1 Mfap3 Tnfrsf1a Gpr39
Olah Eya1 Pck1 Ntn1 Olfml3 Sp4 Sstr1 Rims3 Mmp14 Popdc1 Ly6d Fiz1 Synpr Plxnb2 Srgap1 Tmem100 Rac2 Mesp1 Slc66a1 Opn4 Slc4a5 Tmem232 Zmat1 Tcap Per2
Matcap1 Zbtb37 Styk1 Metap2 Fam107a Or1q1 Unk Atp6v1e2 Grxcr1 Cnfn Calcrl Upk1a Amotl2 Ndp Saxo2 Col7a1 Pcdhgb5 Mov10 Zfp14 Rims4 Slc7a11 Cd38 Rcn1 Dbf4 Or2c1
Lix1 Klk10 Pcdhga8 Prr3 C10ORF54 Ust Serpinb9 Nkd1 Lpcat3 Tlr7 Ccdc57 Polr2d Nnat Nedd4l Casp6 Cybrd1 Smad2 Gpr26 Iqcf5 Reln Ptpn2 Ctdsp1 Plek AKR1C4 Slc44a5
Ppm1m Med25 Zmynd11 Kctd16 Id4 Ndufb11 Spin4 Armc3 Tceal7 OR7C2 Ffar3 Ehd2 Or10p1 Igfbp5 Fubp1 Sugp2 Acbd7 ZNF43 Frem1 Erbin Spag8 Osgep Ptpro Slc22a6 Tmprss11e
Rab21 Npy1r Pcdhga10 Muc15 C3ORF70 Fgf2 Pitx2 Sash1 H2ac15 ZNF408 Pcdhga9 Tom1l1 Pfkfb4 Pkdrej Rdh5 Pcdha4 Ky Shisa5 Hnrnpa2b1 G2e3 Pdzrn3 Ptpra Nmi Maoa Drc5
Frat2 Or8i2 Tmem202 Tes Smarca1 Ticam2 Atn1 Gna15 Krt20 Leng8 Unc45a Nat14 Dsc3 Guf1 Scube2 Rad9b Mei1 Cacna1g Nr3c1 Or9q1 Plxnc1 Atp7a C1qtnf3 Rfc5 Fkbp10
Mrpl14 Cdk5 Sars2 Disp3 Zp2 Pdxp Ctxn1 Gata5 Tmem47 Zbtb8b Hes5 Myo1h Kcne5 Slc44a4 Igsf9 Rorb Zfp706 Nup88 Arl13b Usp26 Chrdl1 Fbxo6 Clec4a2 Ripor2 KIF4A
Tcp11l2 St14 Mgst2 Hmgn1 Pdlim5 Jam2 Cyria Qrfpr Septin12 Polk Or4e2 Gdf6 Ttpa Galr3 Anpep Efcab9 Phf8 Catsperg2 Ccdc82 Commd7 Tac1 Sfxn1 Sobp Pole C1ORF189
Ddx5 Bmp2k Tnfrsf18 Mmd Prkcg Abca9 Zfp467 Nek11 Pik3r6 Rpl21 Strc Slc25a38 Trem2 Ifitm3 Ncaph Elmod2 Mgat4c Hs2st1 Syne2 Rgr Sgms2 Rdh16 Gnb4 Sdc3 Gldc
Celf2 Tesk2 Gpr146 Tram1 Alox12b Prkg1 Zfp422 Clk4 Slc17a9 Prr15l Fxyd3 Rs1 Nckap1l Zer1 Or51b6 Lonrf3 C1ORF111 Actrt2 Itgal ZNF613 Sqor Camk2a Dppa2 Gal3st3 Trim45
